Gene set: GOBP_HEMATOPOIETIC_STEM_CELL_PROLIFERATION
Species: Homo sapiens
Database: MSigDB 2026.2.Hs, GO biological process
Description: hematopoietic stem cell proliferation
Exact source: GO:0071425

Members (21):
ACE, ANG, ARIH2, CD34, EIF2AK2, ETV6, KAT7, MECOM, MIR221, MIR222, N4BP2L2, PIM1, RUNX1, SFRP2, THPO, TSC22D1, WNT10B, WNT2B, WNT5A, YJEFN3, YTHDF2
